Compound: CLOBUTINOL
Species: Homo sapiens
Database: Probes & Drugs

Targets (5):
- LMNA (lamin A/C): biochemical pActivity 4.45
- ALDH1A1 (aldehyde dehydrogenase 1 family member A1): biochemical pActivity 6.82
- KCNH2 (potassium voltage-gated channel subfamily H member 2): biochemical pActivity 5.07
- MAPT (microtubule associated protein tau): biochemical pActivity 4.4
- SLC6A4 (solute carrier family 6 member 4): biochemical pActivity 4.75
